# Corneal dystrophy

Organism: Homo sapiens
Source: Human Protein Atlas

Genes (22):
OVOL2, PRDX3, TCF4, CYP4V2, CHST6, GSN, DCN, SLC4A11, VSX1, TGFBI, LCAT, AGBL1, MBNL1, MCOLN1, ZEB1, KRT12, PIKFYVE, UBIAD1, KRT3, COL8A2, TACSTD2, GRHL2
